Organism: Homo sapiens
Source: Enrichr library PFOCR Pathways 2023
Set type: genes read from a pathway figure of a published paper
Resource: https://pfocr.wikipathways.org/

Genes (9):
- AATF (apoptosis antagonizing transcription factor)
- ATM (ATM serine/threonine kinase)
- BCL2 (BCL2 apoptosis regulator)
- CDC25A (cell division cycle 25A)
- CDKN2A (cyclin dependent kinase inhibitor 2A)
- MDM2 (MDM2 proto-oncogene)
- TP53 (tumor protein p53)
- TP53INP1 (tumor protein p53 inducible nuclear protein 1)
- TRP53INP1

Gene set: PMC2778015 F3
Study: PMC2778015
